Organism: Canis lupus familiaris
Source: Gene Ontology annotations
Aspect: biological process
Evidence codes: IBA biological aspect of ancestor; IEA electronic annotation; ISS sequence or structural similarity

Genes annotated directly (3):
- FBXL15 (F-box and leucine rich repeat protein 15): involved in, ISS; IBA; IEA
- FBXO38 (F-box protein 38): involved in, IEA; IBA
- FBXO4 (F-box protein 4): involved in, IEA; IBA

Genes annotated directly: involved in, IBA; IEA (17):
A0A8I3NCD1 FBXL7 FBXL20 FBXO39 FBXO31 CUL1 FBXO6 FBXL3 FBXL22 FBXO44 FBXO48 FBXO2 FBXW4 FBXL17 FBXL2 FBXL4 NCCRP1

Genes annotated directly: involved in, IEA (21):
AMN1, BTRC, CCNF, FBXL13, FBXL14, FBXL18, FBXL5, FBXL6, FBXO17, FBXO27, FBXO3, FBXO36, FBXO42, FBXO46, FBXO7, FBXO9, FBXW11, FBXW5, FBXW7, KIF14, SKP1

Genes annotated directly: involved in, IBA (7):
DMAC2, LOC111090648, FBXL12, FBXL16, FBXL8, A0A8I3NL47, A0A8I3P1G9

GO term: SCF-dependent proteasomal ubiquitin-dependent protein catabolic process
The chemical reactions and pathways resulting in the breakdown of a protein or peptide by hydrolysis of its peptide bonds, initiated by the covalent attachment of ubiquitin, with ubiquitin-protein ligation catalyzed by an SCF (Skp1/Cul1/F-box protein) complex, and mediated by the proteasome.
Identifier: GO:0031146
Synonyms: SCF-dependent proteasomal ubiquitin-dependent protein breakdown; SCF-dependent proteasomal ubiquitin-dependent protein catabolism; SCF-dependent proteasomal ubiquitin-dependent protein degradation
Parent terms: is a proteasome-mediated ubiquitin-dependent protein catabolic process
